Organism: Saccharomyces cerevisiae
Source: YeastEnrichr library GO Biological Process 2018
Set type: genes annotated to a Gene Ontology biological process

Genes (66):
ACT1, APN1, APN2, CSM2, CSM3, DDR48, DIN7, DNA2, DPB11, EAF1, EAF3, EAF5, EAF6, EAF7, EPL1, HIM1, HNT3, HTA1, HTA2, INO80, LYS20, MEC1, MEC3, MGM101, MMS21,
MMS22, MMS4, MRE11, MSH1, MSH2, MSH3, MSH4, MSH5, MSH6, NHP6A, NSE1, NSE3, NSE4, NSE5, NTG1, NTG2, NUP84, PAN2, PAN3, PMS1, PSO2, RAD10, RAD6, RAD9, RDH54,
RFA1, RFA2, RFA3, RPS3, RPT4, RPT6, RSC1, RSC2, RTT107, SLX4, SNF2, SNF5, SNF6, SOH1, STH1, TRA1

Set: DNA repair (GO:0006281)
